PMC4011582-oncotarget-05-1052-s002.docx-3-Upregulated In CTCFL BORIS High 1 CTCFL
Homo sapiens, Enrichr library Rummagene transcription factors

Study: PMC4011582
Set type: gene sets mined from supplementary tables of open-access papers
Resource: https://rummagene.com/

Genes (32):
- BEX1 (brain expressed X-linked 1)
- BEX2 (brain expressed X-linked 2)
- BMP7 (bone morphogenetic protein 7)
- CLDN6 (claudin 6)
- COL23A1 (collagen type XXIII alpha 1 chain)
- CRABP1 (cellular retinoic acid binding protein 1)
- DLK1 (delta like non-canonical Notch ligand 1)
- HOXA4 (homeobox A4)
- IGF2BP1 (insulin like growth factor 2 mRNA binding protein 1)
- IGF2BP2 (insulin like growth factor 2 mRNA binding protein 2)
- LIX1 (limb and CNS expressed 1)
- LRRN1 (leucine rich repeat neuronal 1)
- MDFI (MyoD family inhibitor)
- NKAIN1 (sodium/potassium transporting ATPase interacting 1)
- NPTX2 (neuronal pentraxin 2)
- NXF2 (nuclear RNA export factor 2)
- NXF2B (nuclear RNA export factor 2B)
- PDE6B (phosphodiesterase 6B)
- PLAG1 (PLAG1 zinc finger)
- PTX3 (pentraxin 3)
- RNF182 (ring finger protein 182)
- ROBO3 (roundabout guidance receptor 3)
- RYR1 (ryanodine receptor 1)
- SALL4 (spalt like transcription factor 4)
- SLC6A13 (solute carrier family 6 member 13)
- SOX11 (SRY-box transcription factor 11)
- SRCIN1 (SRC kinase signaling inhibitor 1)
- SYT13 (synaptotagmin 13)
- TCF15 (transcription factor 15)
- TNNT1 (troponin T1, slow skeletal type)
- TUBB2B (tubulin beta 2B class IIb)
- UCHL1 (ubiquitin C-terminal hydrolase L1)
